GOBP_GDP_METABOLIC_PROCESS
Mus musculus, MSigDB 2026.2.Mm, GO biological process

GDP metabolic process

Exact source: GO:0046710

Members (5):
- Pals1 (protein associated with LIN7 1, MAGUK family member)
- Pals2 (protein associated with LIN7 2, MAGUK family member)
- Nudt18 (nudix hydrolase 18)
- Guk1 (guanylate kinase 1)
- Entpd4 (ectonucleoside triphosphate diphosphohydrolase 4)
